# GOBP_REGULATION_OF_DNA_TEMPLATED_TRANSCRIPTION_ELONGATION

Organism: Mus musculus
Source: MSigDB 2026.2.Mm, GO biological process

regulation of DNA-templated transcription elongation

Members (107):
Med27, Eaf1, Med16, Gm20517, Shh, Nelfcd, Ell2, Cdc73, Ints11, Ints10, Cdk7, Ints15, Cdkl5, Zc3h6, Med28, Scaf8, Med9, Wdr82, Ints2, Hnrnpu, Rnf8, Supt4b, Cdk9, Med25, Med4,
Med22, Zmynd8, Ldb1, Kat7, Pwwp2a, Ppp2ca, Gtf2f1, Ints6, Ercc6, Ppp1ca, Tox4, Wdr43, Nelfe, Ints3, Parp1, Ezh2, Cbx7, Ints9, Aff1, Nelfb, Ccnk, Med24, Ppp2r1a, Ints13, Med11,
Supt4a, Sirt6, Ikzf1, Ncbp2, Pwwp2b, Supt5, Ccar2, Hexim1, Med15, Zfp326, Zmynd11, Med10, Med17, Axin1, Ints8, Ints7, Ppp1r10, Med14, Ell, Cdk12, Ctnnb1, Brd4, Zc3h4, Ints12, Setd5,
Ints1, Med18, Med8, Med6, Btbd18, Med19, Ccnt1, Med26, Med31, Ints14, Med23, Ncbp1, Recql5, Cdk13, Med29, Ints5, Dab2, Ell3, Ints4, Nelfa, Med7, Map2k1, Tex24, Eapp, Eaf2,
Med1, Med30, Ccnt2, Zc3h8, Rnf168, Med21, Vhl

Exact source: GO:0032784
